Organism: Homo sapiens
Source: GeneSigDB
Tissue: Stem Cell
Study organism: Human
Platform: affy_U133A
Source paper: PMID 17234769, TableS4b1

Genes (43):
RGS2 CD163 CCN3 CYP11A1 HOXA5 ABCB1 HLA-DPB1 NR4A1 FOS MGP AKR1B1 RIMS2 FGA TSPAN5 CR1 CREBL2 COL1A1 HBG2 BCHE POSTN ABLIM1 DLC1 RP11-325D5.3 CD74 CDKN1C
BHLHE40 MAGEA2 GEM ZNF331 NPR3 NFIC JUN ELL2 DHCR24 C3 RGS1 KIF2A EGR1 TOB1 FBN2 TAGLN HSD3B1 LUM

Signature: StemCell_West07_71genes
Table S4b. Downregulated in Pediatric Tumor vs Normal (Zam) compared to Fetal vs Adult Normal Cortex (Rainey) 
